# mir214

Organism: Homo sapiens
Source: Harmonizome dataset GeneRIF Biological Term Annotations
Set type: biological term
Association: gene-biological term associations from literature-supported statements describing functions of genes
Measurement: association by literature curation

Genes (29):
- CTNNB1 (catenin beta 1)
- MIR137 (microRNA 137)
- LZTS1 (leucine zipper tumor suppressor 1)
- CCN2 (cellular communication network factor 2)
- MIR148A (microRNA 148a)
- HTT (huntingtin)
- ASF1B (anti-silencing function 1B histone chaperone)
- UBE2I (ubiquitin conjugating enzyme E2 I)
- EZH2 (enhancer of zeste 2 polycomb repressive complex 2 subunit)
- MIR146A (microRNA 146a)
- MAPK1 (mitogen-activated protein kinase 1)
- MIR205 (microRNA 205)
- BCL2L2 (BCL2 like 2)
- PTEN (phosphatase and tensin homolog)
- MIR214 (microRNA 214)
- PLXNB1 (plexin B1)
- MIR486-1 (microRNA 486-1)
- AKT1 (AKT serine/threonine kinase 1)
- MIR21 (microRNA 21)
- CADM1 (cell adhesion molecule 1)
- TP53 (tumor protein p53)
- POLR1H (RNA polymerase I subunit H)
- TFAP2C (transcription factor AP-2 gamma)
- NANOG (Nanog homeobox)
- PSMD10 (proteasome 26S subunit, non-ATPase 10)
- MIR150 (microRNA 150)
- GALNT7 (polypeptide N-acetylgalactosaminyltransferase 7)
- FGFR1 (fibroblast growth factor receptor 1)
- MAPK3 (mitogen-activated protein kinase 3)
